adam
Homo sapiens, Harmonizome dataset GeneRIF Biological Term Annotations

Set type: biological term
Association: gene-biological term associations from literature-supported statements describing functions of genes
Measurement: association by literature curation

Genes (25):
ADAM10, ADAM12, ADAM15, ADAM17, ADAM33, ADAMTS18, ADAMTS6, APP, AREG, DENND6A, ERBB2, HBEGF, IGFBP3, IL6R, ITGB6, LGI1, MIR152, NRDC, PRNP, PTK7, RAB14, TFRC, TGFB1, TIMP3, TNF
